TMEM42
Homo sapiens, miEAA, NPInter mature

microRNAs (7):
hsa-miR-296-3p, hsa-miR-370-3p, hsa-miR-409-5p, hsa-miR-4458, hsa-miR-4500, hsa-miR-6893-3p, hsa-miR-93-3p
